PLXNB1 (Homo sapiens): relations recorded in MSigDB transcription factor motif sets

PLXNB1 has its expression controlled by ESR1; NF1; NKX2-1; REL; RELA; TEAD1; YY1.